uncoordinated
Drosophila melanogaster, FlyBase phenotype annotations (phenotypic class, or the anatomical structure affected)

Phenotype that is abnormal co-ordination of motor activity.

Identifier: FBcv:0000416
Parent terms: is a abnormal locomotor behavior
Aspect: phenotypic class

Genes whose perturbation gives this phenotype (121):
- 5-68: 5-68<5-68> (recessive) PMID:10934246
- AdamTS-A (ADAM metallopeptidase with thrombospondin type 1 motif A): AdamTS-A<rnwy1> PMID:28760813
- Adar (Adenosine deaminase acting on RNA): Adar<1F1> PMID:10966106; Adar<5G1> PMID:10966106; Adar<6C1> (heat sensitive) PMID:10966106; 23 more
- ana1 (anastral spindle 1): ana1<mecB> (temperature conditional) PMID:19293139; ana1<Δ1-762> PMID:39904373; ana1<mecB> (adult stage) PMID:39904373; 1 more
- ana3 (anastral spindle 3): ana3<SH0558> PMID:19948479
- ap (apterous): ap<md544> (recessive) PMID:9729499; ap<4> PMID:2121922
- AP-2alpha (Adaptor Protein complex 2, alpha subunit): AP-2α<3> (heat sensitive) PMID:9118220
- asl (asterless): asl<mecD> (adult stage) PMID:18854586
- Atg17 (Autophagy-related 17): Atg17<4G7> PMID:23819996; Atg17<3F5> PMID:23819996
- ato (atonal): ato<1> (recessive) PMID:21750193
- bdg (bedraggled): bdg<36> (adult stage) PMID:17890365; bdg<164> (adult stage) PMID:17890365
- ben (bendless): ben<1> (recessive) PMID:8182464
- BicD (Bicaudal D): BicD<r8> PMID:8026332; BicD<r9> PMID:8026332; BicD<r5> PMID:8026332; 4 more
- Bug22 (Basal body up regulated gene 22): Bug22<KO> (adult stage) PMID:24414207
- cac (cacophony): cac<S> (recessive, heat sensitive) PMID:10790395; cac<TS2> (recessive, heat sensitive) PMID:10790395
- CadN (Cadherin-N): CadN<M12> PMID:9247265
- Calx (Na/Ca-exchange protein): Calx<B> (adult stage) PMID:26028119
- caz (cabeza): caz<2> (pharate adult stage) PMID:25772687
- Cep290 (Centrosomal protein 290kDa): Cep290<0153-G4> PMID:31821146; Cep290<ΔC> (adult stage) PMID:33370260; Cep290<1> (adult stage) PMID:33370260
- Cep89 (Centrosomal protein 89kDa): Cep89<26-6> (adult stage) PMID:36669498
- clu (clueless): clu<d08713> (adult stage) PMID:19638420; clu<f04554> (adult stage) PMID:19638420
- comm (commissureless): comm<6> PMID:8785048; comm<2> PMID:8785048; comm<7> PMID:8785048; 3 more
- comt (comatose): comt<clp> (adult stage, recessive) PMID:11333235; comt<3-13-3> (adult stage, recessive) PMID:11333235; comt<6> (adult stage, recessive, heat sensitive) PMID:11333235; 4 more
- cpx (complexin): cpx<572> (adult stage) PMID:23159779
- Csp (Cysteine string protein): Csp<U1> (recessive) PMID:9799436
- Cyp303a1 (Cytochrome P450 303a1): Cyp303a1<2> PMID:15327788; Cyp303a1<1> PMID:15327788; Cyp303a1<AS96> PMID:15327788
- dati (datilografo): dati<KG02689> PMID:25291190; dati<KG01667> PMID:25291190
- daw (dawdle): daw<Δ2> (adult stage) PMID:17119022; daw<3> (adult stage) PMID:17119022; daw<4> (adult stage) PMID:17119022
- DCX-EMAP (Doublecortin-domain-containing echinoderm-microtubule-associated protein): DCX-EMAP<f02655> (recessive) PMID:20975667
- dila (dilatory): dila<244> (recessive) PMID:21750193; dila<57> (recessive) PMID:21750193; dila<81> (recessive) PMID:21750193; 1 more
- dock (dreadlocks): dock<04723> (recessive) PMID:8646773; dock<13421> (recessive) PMID:8646773; dock<3> (recessive) PMID:8646773
- drl (derailed): drl<P3.765> (recessive) PMID:7603568
- drpr (draper): drpr<EP522> (larval stage) PMID:12765609
- DZIP1 (DZIP1): DZIP1<1> (adult stage) PMID:31821146; DZIP1<ΔC> (adult stage) PMID:33370260
- Eb1 (Eb1): Eb1<04524> PMID:15591130
- elav (embryonic lethal abnormal vision): elav<20> (heat sensitive) PMID:8582616; elav<19> (heat sensitive) PMID:8582616; elav<ts1> (heat sensitive) PMID:8582616
- ex (expanded): ex<l2ey> (recessive)
- eys (eyes shut): eys<1> (adult stage, heat sensitive) PMID:19874792; eys<2649> (adult stage, heat sensitive) PMID:18297055
- Fas2 (Fasciclin 2): Fas2<EB112> PMID:8893022
- fbl (fumble): fbl<1> (female, recessive) PMID:11238410
- Gale (UDP-galactose 4'-epimerase): Gale<h> (larval stage) PMID:27466186
- Galt (Galactose-1-phosphate uridylyltransferase): Galt<Δ1AP2> (larval stage) PMID:27466186
- Girdin (girdin): Girdin<20> (adult stage) PMID:26058848; Girdin<101> (adult stage) PMID:26058848
- Gorab (Golgin, RAB6 interacting): Gorab<2> (adult stage, recessive) PMID:29892014; Gorab<1> (adult stage, recessive) PMID:29892014; Gorab<1> (adult stage) PMID:33704067; 1 more
- grdf: grdf<1> (adult stage) PMID:8454205
- grunt: grunt<1> (adult stage) PMID:8454205
- hig (hikaru genki): hig<P1> (larval stage) PMID:8461133; hig<dd37> (larval stage) PMID:8461133
- Hip14 (Huntingtin-interacting protein 14): Hip14<ex11> (pharate adult stage) PMID:18032660
- Hk (Hyperkinetic): Hk<2>
- Hyls1 (Hyls1 centriolar and ciliogenesis associated): Hyls1<56> (adult stage, recessive) PMID:32509774
- iav (inactive): iav<hypoB-1> (adult stage) PMID:26028119
- Ih (I[[h]] channel): Ih<f03355> (adult stage, conditional) PMID:22314484; Ih<f01485> (adult stage, conditional) PMID:22314484
- Kap3 (Kinesin associated protein 3): Kap3<V6> (recessive) PMID:14521834; Kap3<KP2> (recessive) PMID:14521834; Kap3<KP1> (recessive) PMID:14521834
- Klp64D (Kinesin-like protein at 64D): Klp64D<k5> (adult stage, recessive) PMID:10545496; Klp64D<k1> (adult stage, recessive) PMID:10545496; Klp64D<k33> (adult stage, recessive) PMID:10545496
- Kmn1 (kinetochore Mis12-Ndc80 network component 1): Kmn1<G0237> (larval stage)
- l(1)adl1 (lethal (1) adl1): l(1)adl1<ts1> (heat sensitive)
- Lam (Lamin): Lam<P> (recessive) PMID:9166402
- lap (like-AP180): lap<1> (larval stage, recessive) PMID:9883738
- muc (midline uncoordinated): Dlat<muc-1> (adult stage) PMID:8454205
- nab (nab): nab<G26> (larval stage) PMID:12508226; nab<e310> (larval stage) PMID:12508226
- nan (nanchung): nan<36a> PMID:12819662; nan<36a> (adult stage) PMID:26028119; nan<dy5> PMID:12819662
- NKAIN (Na,K-ATPase Interacting): NKAIN<EP560> (heat sensitive) PMID:17606467
- nob (no bridge): nob<KS49> (recessive) PMID:1460532
- nocte (no circadian temperature entrainment): nocte<d07154> (adult stage, heat sensitive) PMID:19874792; nocte<1> (adult stage, heat sensitive) PMID:19874792
- nompA (no mechanoreceptor potential A): nompA<2> (recessive) PMID:11239432; nompA<1> (recessive) PMID:11239432; nompA<2> (recessive) PMID:10934246; 1 more
- nompB (no mechanoreceptor potential B): nompB<2> (recessive) PMID:10934246; nompB<1> (recessive) PMID:10934246; nompB<3> (recessive) PMID:10934246
- nompC (no mechanoreceptor potential C): nompC<3> PMID:10744543; nompC<a1> (recessive) PMID:10934246; nompC<1> PMID:10744543; 2 more
- nompE: nompE<1> (recessive) PMID:10934246
- nompF: nompF<1> (recessive) PMID:10934246
- nompI: nompI<1> (recessive) PMID:10934246
- nompJ: nompJ<1> (recessive) PMID:10934246
- Nrx-1 (Neurexin 1): Nrx-1<273> (larval stage) PMID:17785181
- nSyb (neuronal Synaptobrevin): nSyb<I18> PMID:9482790; nSyb<I4> PMID:9482790
- Pak (p21-activated kinase): Pak<6> PMID:10399914; Pak<2> PMID:10399914; Pak<13> PMID:10399914; 10 more
- para (paralytic): para<GEFS+> (adult stage, heat sensitive) PMID:34544836; para<GEFS+> (chemical conditional) PMID:24805083; para<DS.S1231R> (chemical conditional) PMID:24805083; 5 more
- Plp (Pericentrin-like protein): Plp<s2172> PMID:15184400
- poe (purity of essence): poe<2> PMID:8846899; poe<1> PMID:8846899
- pum (pumilio): pum<bem> PMID:8592271
- qless (qless): qless<EP984> (dominant)
- qvr (quiver): qvr<EY04063> PMID:18635795
- Rcd4 (Reduction in Cnn dots 4): Rcd4<1> (recessive) PMID:32543652; Rcd4<2> (recessive) PMID:32543652
- rempA (reduced mechanoreceptor potential A): rempA<1> (recessive) PMID:10934246
- rempD (reduced mechanoreceptor potentials D): rempD<1> (recessive) PMID:10934246
- rho-7 (rhomboid-7): rho-7<pΔ1> PMID:16713954
- Root (Rootletin): Root<66> (adult stage, recessive) PMID:26483560
- SAK (Sak kinase): SAK<c06612> (adult stage) PMID:29500190; SAK<Aa74> (adult stage) PMID:29500190
- Sas-6 (Spindle assembly abnormal 6): Sas-6<c02901> (adult stage) PMID:33704067; Sas-6<c02901> (adult stage) PMID:17475495; Sas-6<c02901> (adult stage) PMID:29500190
- scrt (scratch): scrt<jo14> (recessive) PMID:7557390; scrt<jo16> (recessive) PMID:7557390; scrt<jo11> (recessive) PMID:7557390; 1 more
- SERCA (Sarco/endoplasmic reticulum Ca(2+)-ATPase): SERCA<10-9-2> (dominant, heat sensitive); SERCA<A617T> (heat sensitive) PMID:24336169; SERCA<rev4> (dominant, heat sensitive); 8 more
- Sh (Shaker): Sh<14> PMID:15728380; Sh<9> PMID:17246073; Sh<7> PMID:15728380; 4 more
- shakA (shaking A): shakA<2>
- shakB (shaking B): shakB<20> PMID:2127576; shakB<2> PMID:2127576; shakB<3> PMID:2127576; 8 more
- shi (shibire): shi<2> PMID:9118220
- sina (seven in absentia): sina<2> PMID:2146028; sina<3> PMID:2146028
- slgA (sluggish A): slgA<1> PMID:3104567
- Smn (survival motor neuron): Smn<73Ao> (larval stage, recessive) PMID:12783845
- spd-2 (spindle defective 2): spd-2<z3-5711> PMID:18291647; spd-2<z3-3316> PMID:18291647
- sps (spastic): sps<1>
- stld (stalled): stld<1> (adult stage) PMID:8454205
- stnA (stoned A): stnA<14> (embryonic stage, recessive) PMID:10407025; stnA<3> (embryonic stage, recessive) PMID:10407025; stnA<12> (embryonic stage, recessive) PMID:10407025; 6 more
- stnB (stoned B): stnB<14> (embryonic stage, recessive) PMID:10407025
- stum (stumble): stum<204> (adult stage) PMID:24626929; stum<922> (adult stage) PMID:24626929; stum<4487> (adult stage) PMID:24626929
- sv (shaven): sv<de> PMID:10207150
- svp (seven up): svp<2.hs> PMID:8524239
- Syt1 (Synaptotagmin 1): Syt1<AD4> (larval stage) PMID:11668675; Syt1<AD4> (adult stage) PMID:11668675; Syt1<T11> PMID:8104705; 2 more
- Syx1A (Syntaxin 1A): Syx1A<3-69> (dominant, heat sensitive) PMID:15687281
- Tcr (Third chromosome alpha methyl dopa-resistant): Tcr<40> PMID:2515113; Tcr<45> PMID:2515113
- TfAP-2 (Transcription factor AP-2): TfAP-2<17> (adult stage, recessive) PMID:11262226; TfAP-2<9> (adult stage, recessive) PMID:11262226; TfAP-2<10> (adult stage, recessive) PMID:11262226; 1 more
- tilJ: tilJ<1> (larval stage) PMID:8011334; tilJ<1> (larval stage)
- Trp1 (Translocation protein 1): Trp1<k13305>
- Trpgamma (Transient receptor potential cation channel gamma): Trpγ<G4> (adult stage) PMID:26028119; Trpγ<1> (adult stage) PMID:26028119
- tweek (tweek): tweek<2> (adult stage) PMID:19640479
- tws (twins): tws<55> PMID:8050365; tws<59> PMID:8050365
- twy (twitchy): twy<57-2> (adult stage) PMID:36669498; twy<NPΔ25> (adult stage) PMID:34357392; twy<m2> (adult stage) PMID:34357392; 1 more
- tx (taxi): tx<e01478> (third instar larval stage) PMID:21215259
- UGP (UDP-glucose pyrophosphorylase): Ugp<f03515> (dominant, larval stage) PMID:27466186; Ugp<d07256> (dominant, larval stage) PMID:27466186
- unc (uncoordinated): unc<1>; unc<26> PMID:8011334; unc<25> PMID:10934246; 1 more
- Unc-76 (Uncoordinated 76): Unc-76<G0360> (second instar larval stage) PMID:12925768; Unc-76<G0158> (second instar larval stage) PMID:12925768; Unc-76<G0310> (second instar larval stage) PMID:12925768
- uncl (uncoordinated-like): uncl<8K> (adult stage, somatic clone) PMID:8011334; uncl<unspecified> PMID:10934246; uncl<1>; 4 more
- Wnt5 (Wnt oncogene analog 5): Wnt5<D7> PMID:12660735
- Zmynd10 (Zinc finger MYND-type containing 10): Zmynd10<EY10866> PMID:23891471
